Organism: Homo sapiens
Source: DIANA-TarBase v9

Targets supported by HITS-CLIP (42):
- ZFYVE21 (zinc finger FYVE-type containing 21)
- CTPS1 (CTP synthase 1)
- HNRNPAB (heterogeneous nuclear ribonucleoprotein A/B)
- DHX36 (DEAH-box helicase 36)
- FNDC3A (fibronectin type III domain containing 3A)
- FRYL (FRY like transcription coactivator)
- ELP3 (elongator acetyltransferase complex subunit 3)
- TPP1 (tripeptidyl peptidase 1)
- FUT8 (fucosyltransferase 8)
- SENP3 (SUMO specific peptidase 3)
- AMBRA1 (autophagy and beclin 1 regulator 1)
- TIMP2 (TIMP metallopeptidase inhibitor 2)
- SKIC2 (SKI2 subunit of superkiller complex)
- PLRG1 (pleiotropic regulator 1)
- UBR2 (ubiquitin protein ligase E3 component n-recognin 2)
- MDH2 (malate dehydrogenase 2)
- HM13 (histocompatibility minor 13)
- OGDH (oxoglutarate dehydrogenase)
- ATXN1L (ataxin 1 like)
- TACC1 (transforming acidic coiled-coil containing protein 1)
- RC3H1 (ring finger and CCCH-type domains 1)
- ABL2 (ABL proto-oncogene 2, non-receptor tyrosine kinase)
- CTTN (cortactin)
- PTPRK (protein tyrosine phosphatase receptor type K)
- PKD2 (polycystin 2, transient receptor potential cation channel)
- DNM1 (dynamin 1)
- LTBP1 (latent transforming growth factor beta binding protein 1)
- RIPK1 (receptor interacting serine/threonine kinase 1)
- BTBD10 (BTB domain containing 10)
- GSN (gelsolin)
- FHDC1 (FH2 domain containing 1)
- DST (dystonin)
- SENP3-EIF4A1 (SENP3-EIF4A1 readthrough (NMD candidate))
- CFAP20 (cilia and flagella associated protein 20)
- ARFIP1 (ARF interacting protein 1)
- CSE1L (chromosome segregation 1 like)
- ZNF703 (zinc finger protein 703)
- PDS5A (PDS5 cohesin associated factor A)
- FBXO11 (F-box protein 11)
- CRY2 (cryptochrome circadian regulator 2)
- VAT1 (vesicle amine transport 1)
- ANKRD50 (ankyrin repeat domain 50)

Targets supported by HITS-CLIP, PAR-CLIP (5):
ARRDC3 ASH1L G3BP2 MTDH PRKX

Targets supported by PAR-CLIP (174):
BAZ2A, NOL6, CAPRIN1, AKIRIN2, RPF1, SEC61A1, SP100, UBE3B, CASK, MDM2, RAC1, C6orf120, PPWD1, NUFIP2, ENOX1, SCAF8, JMJD1C, FBXO28, NF1, SET, DDX3X, THOC5, ADGB, CCNG1, SDCBP,
MED1, TBR1, PCBP1, NUAK2, LAPTM4A, HMGXB4, NDRG1, TNRC6B, ZNF608, CLTC, NGEF, AP3M1, SLC35F6, GLOD4, RAB28, THOC1, NSD1, QRICH1, MTCL2, ACTN4, ATG9A, STK26, ZNF560, EFCAB14, CALM1,
ZNF267, PURB, PLXDC2, PKM, HECTD1, PIM1, GGNBP2, RABGEF1, SP1, ADAM9, BMP2K, ZMYM2, LAMA3, LMBR1, WDR36, SGSH, SYNCRIP, CD46, UBQLN1, MAB21L1, RC3H2, HSP90B1, SLC7A5, ELMO3, BTBD7,
WDR26, PRPF39, VOPP1, ECPAS, BCL2, AP3S2, OAT, AMMECR1, G3BP1, EZR, PATZ1, NUP155, APH1A, LARP4B, ADHFE1, H3-3B, KLHL6, UBE2E2, ARID5B, ADAM10, DYNC2LI1, TENT4A, LRIG3, AIMP2, DDX47,
TSLIG3A, KBTBD8, RBM6, SRPK1, SAMD9L, PIWIL1, SACS, AFF1, IPO5, CIPC, C5orf24, CRYBB1, NUP210, CDK17, TOMM70, KMT2A, UBXN6, WDTC1, ANKRD13A, EEF2, H2BC9, SLC71A1, ETS1, DNAJC15, ZNF92,
LARP1, CELF1, TAOK1, COPS7A, PSMA4, ARF1, KMT2D, FAM234B, EI24, KCTD3, VLDLR, ZDHHC18, SCD, RALA, RAB14, KLHL42, LMNB2, RO60, CDV3, ZBTB47, PSME3IP1, SARAF, NAB1, POU2F2, PCDH9,
MYLIP, RSRC2, PRDM1, METAP2, TET3, DCUN1D1, NECAP1, SEC24A, HMCES, BTG2, SDF2, S1PR1, AHCYL1, CYTH1, HSPA1B, TOM1L2, WASL, BLOC1S6, PPP2CB, TRIR, RREB1, SRC, BPTF, CCAR1

microRNA: hsa-miR-7977
